# Bone Cysts

Organism: Homo sapiens
Source: DisGeNET, all sources
Class: Anatomical Abnormality

Score 0.1 to 0.3 (25):
TREM2, TYROBP, AKT1, CAV1, FGFR1, FOS, HLA-DRB1, KRAS, NOTCH3, PDGFRB, PIK3CA, PPARG, PTEN, SDHB, SDHC, SDHD, SH3BP2, VDR, SEC23B, AGPAT2, ZBTB20, BSCL2, BTNL2, CAVIN1, KLLN

Score below 0.1, mostly text-mined (10):
ATP2A2 B2M BMP2 HOXC10 MMP13 TRIM37 PIP CKAP2 STK35 TMEM119

UMLS: C0005937
